Phenotype: Diffuse alveolar hemorrhage
Species: Homo sapiens
Database: Human Phenotype Ontology gene annotations
Description: A type of of pulmonary hemorrhage that originates from the pulmonary microcirculation, including the alveolar capillaries, arterioles, and venules. It presents with hemoptysis, anemia, diffuse lung infiltration, and acute respiratory failure. The diagnosis is confirmed by the observation of the accumulation of red blood cells, fibrin, or hemosiderin-laden macrophage in the alveolar space on pathologic biopsy. Hemosiderin, a product of hemoglobin degradation, appears at least 48-72 hours after bleeding and is helpful in distinguishing diffuse alveolar hemorrhage from surgical trauma. Mild interstitial thickening, organizing pneumonia, or diffuse alveolar damage can also be seen.
Identifier: HP:0025420
Synonyms: Diffuse alveolar haemorrhage
Parent terms: is a Pulmonary hemorrhage

Genes with this phenotype in their diseases (23):
- EIF2AK4 (eukaryotic translation initiation factor 2 alpha kinase 4): Pulmonary capillary hemangiomatosis (ORPHA:199241, frequent)
- COL3A1 (collagen type III alpha 1 chain): autosomal dominant Ehlers-Danlos syndrome, vascular type (OMIM:130050, 1/1)
- PTPN22 (protein tyrosine phosphatase non-receptor type 22): Granulomatosis with polyangiitis (ORPHA:900, occasional)
- STAT3 (signal transducer and activator of transcription 3): Acute promyelocytic leukemia (ORPHA:520, occasional)
- NPM1 (nucleophosmin 1): Acute promyelocytic leukemia (ORPHA:520, occasional)
- RARA (retinoic acid receptor alpha): Acute promyelocytic leukemia (ORPHA:520, occasional)
- HLA-DPB1 (major histocompatibility complex, class II, DP beta 1): Granulomatosis with polyangiitis (ORPHA:900, occasional)
- PML (PML nuclear body scaffold): Acute promyelocytic leukemia (ORPHA:520, occasional)
- PRKAR1A (protein kinase cAMP-dependent type I regulatory subunit alpha): Acute promyelocytic leukemia (ORPHA:520, occasional)
- FIP1L1 (factor interacting with PAPOLA and CPSF1): Acute promyelocytic leukemia (ORPHA:520, occasional)
- NUMA1 (nuclear mitotic apparatus protein 1): Acute promyelocytic leukemia (ORPHA:520, occasional)
- PDCD1 (programmed cell death 1): autoimmune disease with susceptibility to mycobacterium tuberculosis (OMIM:621004, 1/1)
- HLA-DPA1 (major histocompatibility complex, class II, DP alpha 1): Granulomatosis with polyangiitis (ORPHA:900, occasional)
- ZBTB16 (zinc finger and BTB domain containing 16): Acute promyelocytic leukemia (ORPHA:520, occasional)
- CTLA4 (cytotoxic T-lymphocyte associated protein 4): Granulomatosis with polyangiitis (ORPHA:900, occasional)
- TBL1XR1 (TBL1X/Y related 1): Acute promyelocytic leukemia (ORPHA:520, occasional)
- IRF2BP2 (interferon regulatory factor 2 binding protein 2): Acute promyelocytic leukemia (ORPHA:520, occasional)
- NLRC4 (NLR family CARD domain containing 4): periodic fever-infantile enterocolitis-autoinflammatory syndrome (OMIM:616050, 1/3)
- BCOR (BCL6 corepressor): Acute promyelocytic leukemia (ORPHA:520, occasional)
- HMOX1 (heme oxygenase 1): heme oxygenase 1 deficiency (OMIM:614034, 1/1)
- NABP1 (nucleic acid binding protein 1): Acute promyelocytic leukemia (ORPHA:520, occasional)
- STAT5B (signal transducer and activator of transcription 5B): Acute promyelocytic leukemia (ORPHA:520, occasional)
- PRTN3 (proteinase 3): Granulomatosis with polyangiitis (ORPHA:900, occasional)
